NR3C1 (nuclear receptor subfamily 3 group C member 1)
Homo sapiens, ChEA3 tissue library, osteoblast

Content: genes co-expressed with the factor in samples of this tissue

Co-expressed genes (300):
MAP3K2 DNAAF11 KDM7A ANKRD12 SLC5A3 BLTP3B CHMP1B2P ZCCHC14 ARRDC3 TMX4 RPS6KA3 BMI1 HSD3B7 CRYBG3 LNX1 DUSP18 ZNF441 SYNE1 POFUT4 F8 ZNF518A ZNF148 TTC3P1 PTER FAM20B
MYO9A TENT5A ARHGAP32 BPNT2 LNPK SERTAD2 CD109 FER SLC25A36 BAG5 BICRAL HLTF SOCS6 TNKS KDM4C B4GALT1 GLG1 DCTN4 AKAP11 RABGEF1 ESR1 ZBTB14 STAM SFRP4 CASD1
IBTK RAPGEF2 LMBRD2 ARL6 SOWAHC FEM1C ABCB6 LGALS8 C2orf69 IFT70A SPOPL ATP7A LMLN IPMK PSD3 SPPL2A B4GALT4 BRD10 KCNMA1 NRXN2 INSIG2 MKLN1 AHI1 CLMP KIFAP3
AGAP1 CLCN3 NR1D2 DDHD1 RBPJ ALG10B KCNIP4 SH3BP5 AHNAK TDRD3 TMED10 AHNAK2 EGLN1 HOOK3 GTF2A1 AGFG1 ZFYVE9 ZXDB RORA ASXL2 ZNF736 CD47 CBLB RASSF8 SLC2A13
PNMA2 TIMP3 PAM CLIP1 RNMT UBL3 TENT2 PRKCA CHIC1 POF1B CLSTN1 FRYL CFAP44 SMIM14 SMOC1 CCN5 CAMK2D BMP6 SMARCA2 CLOCK MFHAS1 RP11-474D14.2 WNT9A IFNE CDK19
ARHGEF6 MGAT5 ERRFI1 GOLGA1 UBA6 GPCPD1 RP11-491H9.4 BMPR2 MFSD8 STRN SPRY3 IGFBP3 TLR6 RNF139 CAST SIRT1 SIK3 NDNF INO80D SLC41A2 RUFY2 GNRH1 ZC2HC1A PIGCP1 EML1
CREB5 GPAM MXI1 BLTP2 PTHLH TAF9B APPL1 ZDHHC21 ZNF292 C1QL3 ZC3H6 MTX3 TBC1D5 EPDR1 SLK KLF10 NHLRC2 AL356053.1 CAMSAP2 ZBTB41 ELK4 KCTD9 S100B BNIP3L AC005189.6
ZBTB8OSP1 CDON GLYATL2 NFX1 SECISBP2 SLC2A5 KDM3A SLC2A3 GPER1 PLCD1 SYT7 ALG1L2 CA12 BRAF DLX3 ALG9 SPIN1 EPRS1 RAP2A ITGB5 ESYT2 RP11-1G11.2 NDRG1 FBXL3 PPM1A
ZNF44 NCOA2 PHC3 CEP290 KRT33B PRDM10 PPP1R3C CLCN4 KLF3 RP4-657E11.10 KMT2E C1GALT1 RP11-304F15.5 ARHGAP35 GBE1 DNAJC27 IQSEC1 TAS2R20 HPS3 RPL35P6 SNX9 WDFY3 SMAD7 RELCH BZW1
DOCK5 ADGRL4 TRIP11 OSMR SANBR TAS2R4 STAG1 RP11-266K4.1 ENKUR HCFC2 DGKI LXN SMAD6 HIVEP2 FGL2 SATB2 CRLF1 CTD-2194F4.2 UBE3A GLIPR1L1 DMXL1 MTND1P34 NAALADL2 SPAG9 EEA1
SAMD8 SUMF1 ALK ADGRL2 RAB40A ALMS1 AGPAT4 ASH1L ITPR1 SCAMP1 CASK PTAR1 FAM13A HLCS AARS1 SOS2 EXOC5 CPNE3 LRBA RNF185 DENND4C TM4SF1 TUBGCP5 CFAP97 RGS20
SDC4 RASA2 ABCA13 FBXL17 CRPPA ATP9A TEK RP11-30L15.4 EEIG2 HK2 CNOT8 RIOK3 CAMKK1 RLF PPP1R14C ZDHHC6 FCHO2 ZBTB1 NIM1K AC093642.5 IQGAP1 COXFA4L2 ERO1A RP11-578O24.2 XPOT
